GO term: negative regulation of androgen biosynthetic process
Species: Rattus norvegicus
Database: Gene Ontology annotations
Description: Any process that stops, prevents, or reduces the frequency, rate or extent of androgen biosynthetic process.
Identifier: GO:2000180
Synonyms: negative regulation of androgen anabolism; negative regulation of androgen biosynthesis; negative regulation of androgen formation; negative regulation of androgen synthesis
Parent terms: is a negative regulation of steroid biosynthetic process; is a negative regulation of hormone biosynthetic process
Regulates: negatively regulates androgen biosynthetic process
Aspect: biological process
Evidence codes: ISO sequence orthology

Genes annotated directly (1):
- Wnt4 (Wnt family member 4): involved in, ISO
